Organism: Rattus norvegicus
Source: PathWhiz, Enrichment Map gene sets
Note: members projected from human orthologs

Genes (5):
Akt1, Pik3r6, Plcb1, Plcg1, Prkca

Pathway: Phospholipase C Signaling Pathway
Identifier: PW109280
